GO term: SAGA-type complex
Species: Candida dubliniensis CD36
Database: Gene Ontology annotations
Description: A histone acetyltransferase complex that acetylates nucleosomal histones H2B, H3, or H4 and is required for the expression of a subset of Pol II-transcribed genes. This complex includes the acetyltransferases GCN5/KAT2A or PCAF/KAT2B, several proteins of the ADA, SGF and SPT families, and several TBP-associate proteins (TAFs).
Identifier: GO:0070461
Synonyms: SAGA family complex
Parent terms: is a histone acetyltransferase complex
Child terms with annotated genes: SAGA complex (1); SLIK (SAGA-like) complex (1)
Aspect: cellular component
Evidence codes: IEA electronic annotation

Genes annotated directly (1):
- CD36_83080 (uncharacterized protein): part of, IEA

Further genes annotated to more specific terms (1):
CD36_86790
